Relations of Homo sapiens CXCL6 in MSigDB transcription factor motif sets, through Pathway Commons

CXCL6 has its expression controlled by GATA1; GATA4; HLF; RELA; SRF.